Transcription factor: FLI1 (Fli-1 proto-oncogene, ETS transcription factor) (part 5 of 5)
Species: Homo sapiens
Database: TFLink, small- and large-scale evidence

Targets, continued:
SPOCK1, SPOCK2, SPOCK3, SPON1, SPON2, SPOP, SPOPL, SPOUT1, SPP1, SPPL2A, SPPL2B, SPPL3, SPR, SPRED1, SPRED2, SPRED3, SPRING, SPRR2D, SPRR2F, SPRTN, SPRY1, SPRY2, SPRY4, SPRYD3, SPRYD4,
SPRYD7, SPSB1, SPSB2, SPSB3, SPSB4, SPTAN1, SPTB, SPTBN1, SPTBN2, SPTBN4, SPTBN5, SPTLC1, SPTLC2, SPTSSA, SPTSSB, SPTY2D1, SPX, SQLE, SQOR, SQSTM1, SRA1, SRBD1, SRC, SRCAP, SRCIN1,
SRD5A1, SRD5A2, SRD5A3, SREBF1, SREBF2, SREK1, SREK1IP1, SRF, SRFBP1, SRGAP1, SRGAP2, SRGAP2B, SRGAP2C, SRGAP3, SRGN, SRI, SRM, SRMS, SRP14, SRP19, SRP54, SRP68, SRP72, SRP9, SRPK1,
SRPK2, SRPK3, SRPRA, SRPRB, SRPX, SRPX2, SRR, SRRD, SRRM1, SRRM2, SRRM3, SRRM4, SRRM5, SRRT, SRSF1, SRSF10, SRSF11, SRSF12, SRSF2, SRSF3, SRSF4, SRSF5, SRSF6, SRSF7, SRSF8,
SRSF9, SRXN1, SS18, SS18L1, SS18L2, SSB, SSBP1, SSBP2, SSBP3, SSBP4, SSC4D, SSC5D, SSH1, SSH2, SSH3, SSMEM1, SSNA1, SSPN, SSPOP, SSR1, SSR2, SSR3, SSR4, SSRP1, SST,
SSTR1, SSTR2, SSTR3, SSTR4, SSTR5, SSU72, SSUH2, SSX2IP, ST13, ST14, ST18, ST20, ST3GAL1, ST3GAL2, ST3GAL3, ST3GAL4, ST3GAL5, ST3GAL6, ST6GAL1, ST6GAL2, ST6GALNAC1, ST6GALNAC2, ST6GALNAC3, ST6GALNAC4, ST6GALNAC5,
ST6GALNAC6, ST7, ST7L, ST8SIA1, ST8SIA2, ST8SIA3, ST8SIA4, ST8SIA5, ST8SIA6, STAB1, STAB2, STAC, STAC2, STAC3, STAG1, STAG2, STAG3, STAM, STAM2, STAMBP, STAMBPL1, STAP1, STAP2, STAR, STARD10,
STARD13, STARD3, STARD3NL, STARD4, STARD5, STARD6, STARD7, STARD8, STARD9, STAT1, STAT2, STAT3, STAT4, STAT5A, STAT5B, STAT6, STATH, STAU1, STAU2, STBD1, STC1, STC2, STEAP1, STEAP1B, STEAP2,
STEAP3, STEAP4, STEEP1, STIL, STIM1, STIM2, STIMATE, STIMATE-MUSTN1, STING1, STIP1, STK10, STK11, STK11IP, STK16, STK17A, STK17B, STK24, STK25, STK26, STK3, STK31, STK32A, STK32B, STK32C, STK33,
STK35, STK36, STK38, STK38L, STK4, STK40, STKLD1, STMN1, STMN2, STMN3, STMN4, STMND1, STMP1, STN1, STOM, STOML1, STOML2, STOML3, STON1, STON2, STOX1, STOX2, STPG1, STPG2, STPG3,
STPG4, STRA6, STRADA, STRADB, STRAP, STRBP, STRC, STRIP1, STRIP2, STRN, STRN3, STRN4, STT3A, STT3B, STUB1, STUM, STX10, STX11, STX12, STX16, STX16-NPEPL1, STX17, STX18, STX19, STX1A,
STX1B, STX2, STX3, STX4, STX5, STX6, STX7, STX8, STXBP1, STXBP2, STXBP3, STXBP4, STXBP5, STXBP5L, STXBP6, STYK1, STYX, STYXL1, STYXL2, SUB1, SUCLA2, SUCLG1, SUCLG2, SUCNR1, SUCO,
SUDS3, SUFU, SUGCT, SUGP1, SUGP2, SUGT1, SULF1, SULF2, SULT1A1, SULT1A2, SULT1B1, SULT1C2, SULT1C4, SULT1E1, SULT2B1, SULT6B1, SUMF1, SUMF2, SUMO1, SUMO2, SUMO3, SUMO4, SUN1, SUN2, SUN3,
SUN5, SUOX, SUPT16H, SUPT20H, SUPT3H, SUPT4H1, SUPT5H, SUPT6H, SUPT7L, SUPV3L1, SURF1, SURF2, SURF4, SURF6, SUSD1, SUSD2, SUSD3, SUSD4, SUSD5, SUSD6, SUV39H1, SUV39H2, SUZ12, SV2A, SV2B,
SV2C, SVBP, SVEP1, SVIL, SVIP, SVOP, SVOPL, SWAP70, SWI5, SWSAP1, SWT1, SYAP1, SYBU, SYCE1, SYCE1L, SYCE2, SYCE3, SYCN, SYCP1, SYCP2, SYCP2L, SYCP3, SYDE1, SYDE2, SYF2,
SYK, SYMPK, SYN1, SYN2, SYN3, SYNC, SYNCRIP, SYNDIG1, SYNDIG1L, SYNE1, SYNE2, SYNGAP1, SYNGR1, SYNGR2, SYNGR3, SYNGR4, SYNJ1, SYNJ2, SYNJ2BP, SYNJ2BP-COX16, SYNM, SYNPO, SYNPO2, SYNPO2L, SYNPR,
SYNRG, SYP, SYPL1, SYPL2, SYS1, SYS1-DBNDD2, SYSRN, SYT1, SYT11, SYT12, SYT13, SYT14, SYT15, SYT16, SYT17, SYT2, SYT3, SYT4, SYT5, SYT6, SYT7, SYT8, SYTL1, SYTL2, SYTL3,
SYVN1, SZRD1, SZT2, TAAR2, TAB1, TAB2, TAB3, TAC1, TACC1, TACC2, TACC3, TACO1, TACR1, TACR2, TACSTD2, TADA1, TADA2B, TADA3, TAF1, TAF10, TAF11, TAF12, TAF13, TAF15, TAF1A,
TAF1B, TAF1C, TAF1D, TAF1L, TAF2, TAF3, TAF4, TAF4B, TAF5, TAF5L, TAF6, TAF6L, TAF7, TAF7L, TAF8, TAF9, TAF9B, TAFA1, TAFA2, TAFA3, TAFA4, TAFA5, TAFAZZIN, TAGAP, TAGLN,
TAGLN2, TAL1, TALDO1, TAMALIN, TAMM41, TANC1, TANC2, TANGO2, TANGO6, TANK, TAOK1, TAOK2, TAOK3, TAP1, TAP2, TAPBP, TAPBPL, TAPT1, TARBP1, TARBP2, TARDBP, TARM1, TARS1, TARS2, TARS3,
TAS1R1, TAS1R3, TAS2R14, TAS2R4, TASL, TASOR, TASOR2, TASP1, TATDN1, TATDN2, TATDN3, TAX1BP1, TAX1BP3, TBATA, TBC1D1, TBC1D10A, TBC1D10B, TBC1D10C, TBC1D12, TBC1D13, TBC1D14, TBC1D15, TBC1D16, TBC1D17, TBC1D19,
TBC1D2, TBC1D20, TBC1D22A, TBC1D22B, TBC1D23, TBC1D24, TBC1D25, TBC1D2B, TBC1D30, TBC1D31, TBC1D32, TBC1D4, TBC1D5, TBC1D7, TBC1D8, TBC1D8B, TBC1D9, TBC1D9B, TBCA, TBCB, TBCC, TBCCD1, TBCD, TBCE, TBCEL,
TBCK, TBK1, TBKBP1, TBL1X, TBL1XR1, TBL2, TBL3, TBP, TBPL1, TBPL2, TBR1, TBX1, TBX10, TBX15, TBX18, TBX19, TBX2, TBX20, TBX21, TBX3, TBX4, TBX5, TBX6, TBXA2R, TBXAS1,
TC2N, TCAF1, TCAF2C, TCAIM, TCEA1, TCEA2, TCEA3, TCEAL1, TCEAL3, TCEAL4, TCEAL8, TCEANC, TCEANC2, TCERG1, TCERG1L, TCF12, TCF15, TCF19, TCF20, TCF24, TCF25, TCF3, TCF4, TCF7, TCF7L1,
TCF7L2, TCFL5, TCHP, TCIM, TCIRG1, TCL1A, TCN1, TCN2, TCOF1, TCP1, TCP10L, TCP11, TCP11L1, TCP11L2, TCTA, TCTN1, TCTN2, TCTN3, TDG, TDH, TDP1, TDP2, TDRD1, TDRD10, TDRD12,
TDRD15, TDRD3, TDRD5, TDRD6, TDRD7, TDRD9, TDRKH, TDRP, TEAD1, TEAD2, TEAD3, TEAD4, TEC, TECPR1, TECPR2, TECR, TEDC1, TEDC2, TEF, TEFM, TEK, TEKT1, TEKT2, TEKT3, TEKT5,
TEKTIP1, TEKTL1, TELO2, TEN1, TENM2, TENM3, TENM4, TENT2, TENT4A, TENT4B, TENT5A, TENT5B, TENT5C, TENT5D, TEP1, TEPSIN, TERB1, TERF1, TERF2, TERF2IP, TERT, TES, TESC, TESK1, TESK2,
TESMIN, TESPA1, TET1, TET2, TET3, TEX10, TEX12, TEX13C, TEX14, TEX15, TEX19, TEX2, TEX22, TEX26, TEX261, TEX264, TEX28, TEX30, TEX35, TEX36, TEX38, TEX48, TEX52, TEX53, TEX55,
TEX56P, TEX9, TFAM, TFAP2A, TFAP2B, TFAP2C, TFAP2E, TFAP4, TFB1M, TFB2M, TFCP2, TFCP2L1, TFDP1, TFDP2, TFDP3, TFE3, TFEB, TFEC, TFF1, TFF3, TFG, TFIP11, TFPI, TFPI2, TFPT,
TFR2, TFRC, TG, TGDS, TGFA, TGFB1, TGFB1I1, TGFB2, TGFB3, TGFBI, TGFBR1, TGFBR2, TGFBR3, TGFBR3L, TGFBRAP1, TGIF1, TGIF2, TGIF2-RAB5IF, TGM2, TGM5, TGM6, TGOLN2, TGS1, TH, THADA,
THAP1, THAP10, THAP11, THAP12, THAP2, THAP3, THAP4, THAP5, THAP6, THAP7, THAP8, THAP9, THBD, THBS1, THBS2, THBS3, THBS4, THEM4, THEM5, THEM6, THEMIS, THEMIS2, THG1L, THNSL1, THNSL2,
THOC1, THOC2, THOC3, THOC5, THOC6, THOC7, THOP1, THPO, THRA, THRAP3, THRB, THRSP, THSD1, THSD4, THSD7A, THSD7B, THSD8, THTPA, THUMPD1, THUMPD2, THUMPD3, THY1, THYN1, TIA1, TIAL1,
TIAM1, TIAM2, TICAM1, TICAM2, TICRR, TIE1, TIFA, TIFAB, TIGAR, TIGD1, TIGD2, TIGD3, TIGD4, TIGD5, TIGD6, TIGD7, TIGIT, TIMCC, TIMELESS, TIMM10, TIMM10B, TIMM13, TIMM17A, TIMM17B, TIMM21,
TIMM22, TIMM23, TIMM23B, TIMM29, TIMM44, TIMM50, TIMM8A, TIMM8B, TIMM9, TIMMDC1, TIMP1, TIMP2, TIMP3, TIMP4, TINAGL1, TINCR, TINF2, TIPARP, TIPE1, TIPE3, TIPIN, TIPRL, TIRAP, TJAP1, TJP1,
TJP2, TJP3, TK1, TK2, TKFC, TKT, TKTL1, TKTL2, TLCD1, TLCD2, TLCD3A, TLCD3B, TLCD4, TLCD4-RWDD3, TLCD5, TLDC2, TLE1, TLE2, TLE3, TLE4, TLE5, TLE6, TLE7, TLK1, TLK2,
TLL1, TLL2, TLN1, TLN2, TLNRD1, TLR1, TLR2, TLR3, TLR4, TLR5, TLR6, TLR9, TLX1, TLX2, TLX3, TM2D1, TM2D2, TM2D3, TM4SF1, TM4SF18, TM4SF19, TM4SF5, TM6SF1, TM6SF2, TM7SF2,
TM7SF3, TM9SF1, TM9SF2, TM9SF3, TM9SF4, TMA16, TMA7, TMBIM1, TMBIM4, TMBIM6, TMC1, TMC4, TMC5, TMC6, TMC7, TMC8, TMCC1, TMCC2, TMCC3, TMCO1, TMCO2, TMCO4, TMCO6, TMED1, TMED10,
TMED2, TMED3, TMED4, TMED5, TMED7, TMED8, TMED9, TMEFF1, TMEFF2, TMEM100, TMEM101, TMEM102, TMEM105, TMEM106A, TMEM106B, TMEM106C, TMEM107, TMEM108, TMEM109, TMEM11, TMEM114, TMEM115, TMEM116, TMEM117, TMEM119,
TMEM120A, TMEM120B, TMEM121, TMEM121B, TMEM123, TMEM126A, TMEM126B, TMEM127, TMEM128, TMEM129, TMEM130, TMEM131, TMEM131L, TMEM132A, TMEM132B, TMEM132C, TMEM132E, TMEM134, TMEM135, TMEM138, TMEM139, TMEM140, TMEM141, TMEM143, TMEM144,
TMEM145, TMEM147, TMEM14A, TMEM14B, TMEM14C, TMEM14EP, TMEM150A, TMEM150B, TMEM150C, TMEM151A, TMEM151B, TMEM154, TMEM156, TMEM158, TMEM160, TMEM161A, TMEM161B, TMEM163, TMEM164, TMEM165, TMEM167A, TMEM167B, TMEM168, TMEM169, TMEM17,
TMEM170A, TMEM170B, TMEM171, TMEM175, TMEM176A, TMEM176B, TMEM177, TMEM178A, TMEM178B, TMEM179, TMEM179B, TMEM18, TMEM181, TMEM182, TMEM183A, TMEM184A, TMEM184B, TMEM184C, TMEM185A, TMEM185B, TMEM186, TMEM187, TMEM192, TMEM198, TMEM200A,
TMEM200B, TMEM201, TMEM202, TMEM203, TMEM204, TMEM205, TMEM208, TMEM209, TMEM210, TMEM213, TMEM214, TMEM215, TMEM216, TMEM217, TMEM218, TMEM219, TMEM220, TMEM221, TMEM222, TMEM223, TMEM225B, TMEM229A, TMEM229B, TMEM230, TMEM231,
TMEM232, TMEM233, TMEM234, TMEM235, TMEM236, TMEM237, TMEM238, TMEM238L, TMEM239, TMEM240, TMEM242, TMEM243, TMEM244, TMEM245, TMEM247, TMEM248, TMEM25, TMEM250, TMEM253, TMEM254, TMEM255A, TMEM255B, TMEM256, TMEM256-PLSCR3, TMEM258,
TMEM259, TMEM26, TMEM260, TMEM263, TMEM265, TMEM266, TMEM267, TMEM268, TMEM269, TMEM271, TMEM272, TMEM273, TMEM278, TMEM33, TMEM35B, TMEM37, TMEM38A, TMEM38B, TMEM39A, TMEM39B, TMEM40, TMEM41A, TMEM41B, TMEM42, TMEM43,
TMEM44, TMEM45A, TMEM45B, TMEM47, TMEM50A, TMEM50B, TMEM51, TMEM52, TMEM52B, TMEM53, TMEM54, TMEM59, TMEM59L, TMEM60, TMEM61, TMEM62, TMEM63A, TMEM63B, TMEM63C, TMEM64, TMEM65, TMEM67, TMEM68, TMEM69, TMEM70,
TMEM71, TMEM72, TMEM74, TMEM74B, TMEM78, TMEM79, TMEM80, TMEM82, TMEM86A, TMEM87A, TMEM87B, TMEM88, TMEM89, TMEM8B, TMEM9, TMEM91, TMEM92, TMEM94, TMEM97, TMEM98, TMEM9B, TMF1, TMIE, TMIGD2, TMIGD3,
TMLHE, TMOD1, TMOD2, TMOD3, TMOD4, TMPO, TMPPE, TMPRSS12, TMPRSS13, TMPRSS2, TMPRSS3, TMPRSS4, TMPRSS5, TMPRSS6, TMPRSS7, TMPRSS9, TMSB10, TMSB15A, TMSB15B, TMSB4X, TMT1A, TMT1B, TMTC1, TMTC2, TMTC3,
TMTC4, TMUB1, TMUB2, TMX1, TMX2, TMX3, TMX4, TNC, TNF, TNFAIP1, TNFAIP2, TNFAIP3, TNFAIP6, TNFAIP8, TNFRSF10A, TNFRSF10B, TNFRSF10C, TNFRSF10D, TNFRSF11A, TNFRSF11B, TNFRSF12A, TNFRSF13C, TNFRSF14, TNFRSF18, TNFRSF19,
TNFRSF1A, TNFRSF1B, TNFRSF21, TNFRSF25, TNFRSF4, TNFRSF6B, TNFRSF8, TNFRSF9, TNFSF10, TNFSF11, TNFSF12, TNFSF13, TNFSF13B, TNFSF14, TNFSF15, TNFSF18, TNFSF4, TNFSF8, TNFSF9, TNIK, TNIP1, TNIP2, TNIP3, TNK1, TNK2,
TNKS, TNKS2, TNN, TNNC1, TNNC2, TNNI1, TNNI2, TNNI3, TNNI3K, TNNT1, TNNT2, TNNT3, TNP2, TNPO1, TNPO2, TNPO3, TNR, TNRC18, TNRC6A, TNRC6B, TNRC6C, TNS1, TNS2, TNS3, TNS4,
TNXB, TOB1, TOB2, TOE1, TOGARAM1, TOGARAM2, TOLLIP, TOM1, TOM1L1, TOM1L2, TOMM20, TOMM20L, TOMM22, TOMM34, TOMM40, TOMM40L, TOMM5, TOMM6, TOMM7, TOMM70, TONSL, TOP1, TOP1MT, TOP2A, TOP2B,
TOP3A, TOP3B, TOP6BL, TOPAZ1, TOPBP1, TOPORS, TOR1A, TOR1AIP1, TOR1AIP2, TOR1B, TOR2A, TOR3A, TOR4A, TOX, TOX2, TOX3, TOX4, TP53, TP53AIP1, TP53BP1, TP53BP2, TP53I11, TP53I13, TP53I3, TP53INP1,
TP53INP2, TP53RK, TP53TG5, TP63, TP73, TPBG, TPBGL, TPCN1, TPCN2, TPD52, TPD52L1, TPD52L2, TPD52L3, TPGS1, TPGS2, TPH1, TPH2, TPI1, TPK1, TPM1, TPM2, TPM3, TPM4, TPMT, TPO,
TPP1, TPP2, TPPP, TPPP2, TPPP3, TPR, TPRA1, TPRG1, TPRG1L, TPRKB, TPRN, TPSAB1, TPSB2, TPSD1, TPST1, TPST2, TPT1, TPTE, TPX2, TRA2A, TRA2B, TRABD, TRABD2A, TRABD2B, TRAC,
TRADD, TRAF1, TRAF2, TRAF3, TRAF3IP2, TRAF3IP3, TRAF4, TRAF5, TRAF6, TRAF7, TRAFD1, TRAIP, TRAJ10, TRAJ22, TRAJ23, TRAJ25, TRAJ26, TRAJ3, TRAJ30, TRAJ31, TRAJ32, TRAJ34, TRAJ35, TRAJ48, TRAJ5,
TRAJ52, TRAJ53, TRAJ54, TRAJ56, TRAJ57, TRAJ59, TRAJ6, TRAJ61, TRAJ7, TRAK1, TRAK2, TRAM1, TRAM1L1, TRAM2, TRANK1, TRAP1, TRAPPC1, TRAPPC10, TRAPPC11, TRAPPC12, TRAPPC13, TRAPPC14, TRAPPC2, TRAPPC2B, TRAPPC2L,
TRAPPC3, TRAPPC3L, TRAPPC4, TRAPPC5, TRAPPC6A, TRAPPC6B, TRAPPC8, TRAPPC9, TRAV1-2, TRAV10, TRAV12-1, TRAV13-1, TRAV13-2, TRAV14DV4, TRAV18, TRAV2, TRAV21, TRAV22, TRAV24, TRAV27, TRAV3, TRAV34, TRAV36DV7, TRAV38-1, TRAV38-2DV8,
TRAV39, TRAV4, TRAV40, TRAV5, TRAV7, TRAV8-2, TRAV8-3, TRAV8-4, TRAV8-7, TRAV9-2, TRBC2, TRBJ2-1, TRBJ2-2, TRBJ2-2P, TRBJ2-3, TRBJ2-4, TRBJ2-5, TRBJ2-6, TRBJ2-7, TRBV11-1, TRBV11-3, TRBV13, TRBV20-1, TRBV20OR9-2, TRBV25-1,
TRBV27, TRBV3-1, TRBV30, TRBV4-2, TRBV5-3, TRBV6-1, TRBV6-5, TRBV6-6, TRBV6-7, TRBV7-2, TRBV7-3, TRBV7-4, TRBV7-6, TRBV7-9, TRBV9, TRDC, TRDJ1, TRDJ3, TRDMT1, TRDV2, TRDV3, TREM1, TREM2, TREML1, TREML2,
TRERF1, TREX1, TREX2, TRGJP, TRGJP1, TRGJP2, TRGV1, TRGV2, TRGV3, TRGV4, TRGV5, TRGV8, TRGV9, TRH, TRHDE, TRIAP1, TRIB1, TRIB2, TRIB3, TRIL, TRIM11, TRIM13, TRIM14, TRIM15, TRIM16,
TRIM16L, TRIM17, TRIM2, TRIM21, TRIM22, TRIM23, TRIM24, TRIM25, TRIM26, TRIM27, TRIM28, TRIM29, TRIM3, TRIM31, TRIM32, TRIM33, TRIM34, TRIM35, TRIM36, TRIM37, TRIM38, TRIM39, TRIM4, TRIM40, TRIM41,
TRIM44, TRIM45, TRIM46, TRIM47, TRIM5, TRIM50, TRIM51, TRIM52, TRIM54, TRIM55, TRIM56, TRIM58, TRIM59, TRIM6, TRIM6-TRIM34, TRIM60, TRIM61, TRIM62, TRIM65, TRIM66, TRIM67, TRIM68, TRIM69, TRIM7, TRIM71,
TRIM8, TRIM9, TRIML2, TRIO, TRIOBP, TRIP10, TRIP11, TRIP12, TRIP13, TRIP4, TRIP6, TRIQK, TRIR, TRIT1, TRMO, TRMT1, TRMT10A, TRMT10B, TRMT10C, TRMT11, TRMT112, TRMT13, TRMT1L, TRMT2A, TRMT2B,
TRMT44, TRMT5, TRMT6, TRMT61A, TRMT61B, TRMT9B, TRMU, TRNAU1AP, TRNP1, TRNT1, TRO, TROAP, TRPA1, TRPC1, TRPC3, TRPC4, TRPC4AP, TRPC6, TRPC7, TRPM1, TRPM2, TRPM3, TRPM4, TRPM5, TRPM6,
TRPM7, TRPM8, TRPS1, TRPT1, TRPV1, TRPV2, TRPV3, TRPV4, TRPV6, TRRAP, TRUB1, TRUB2, TSACC, TSC1, TSC2, TSC22D1, TSC22D2, TSC22D3, TSC22D4, TSEN15, TSEN2, TSEN34, TSEN54, TSFM, TSG101,
TSGA10, TSGA13, TSHR, TSHZ1, TSHZ2, TSHZ3, TSKU, TSLIG1, TSLIG2, TSLIG3A, TSLIG3B, TSLIG3C, TSLP, TSN, TSNARE1, TSNAX, TSNAX-DISC1, TSNAXIP1, TSPAN1, TSPAN10, TSPAN11, TSPAN12, TSPAN13, TSPAN14, TSPAN15,
TSPAN16, TSPAN17, TSPAN18, TSPAN19, TSPAN2, TSPAN3, TSPAN31, TSPAN32, TSPAN33, TSPAN4, TSPAN5, TSPAN6, TSPAN7, TSPAN8, TSPAN9, TSPEAR, TSPO, TSPOAP1, TSPYL1, TSPYL2, TSPYL4, TSPYL5, TSR1, TSR2, TSR3,
TSSC4, TSSK1B, TSSK3, TSSK4, TSSK6, TST, TSTD1, TSTD2, TSTD3P, TTBK1, TTBK2, TTC1, TTC12, TTC13, TTC14, TTC16, TTC17, TTC19, TTC21A, TTC21B, TTC22, TTC23, TTC23L, TTC24, TTC27,
TTC28, TTC29, TTC3, TTC31, TTC32, TTC33, TTC34, TTC36, TTC38, TTC39A, TTC39B, TTC39C, TTC4, TTC5, TTC6, TTC7A, TTC7B, TTC8, TTC9, TTC9C, TTF1, TTF2, TTI1, TTI2, TTK,
TTL, TTLL1, TTLL10, TTLL11, TTLL12, TTLL13, TTLL2, TTLL3, TTLL4, TTLL5, TTLL6, TTLL7, TTLL8, TTLL9, TTN, TTPA, TTPAL, TTR, TTYH1, TTYH2, TTYH3, TUB, TUBA1A, TUBA1B, TUBA1C,
TUBA4A, TUBA4B, TUBA8, TUBAL3, TUBB, TUBB1, TUBB2A, TUBB2B, TUBB3, TUBB4A, TUBB4B, TUBB6, TUBB8, TUBD1, TUBE1, TUBG1, TUBG2, TUBGCP2, TUBGCP3, TUBGCP4, TUBGCP5, TUBGCP6, TUFM, TUFT1, TULP1,
TULP2, TULP3, TULP4, TUNAR, TUSC1, TUSC2, TUSC3, TUT1, TUT4, TUT7, TVP23A, TVP23B, TVP23C, TWF1, TWF2, TWIST1, TWIST2, TWNK, TWSG1, TXK, TXLNA, TXLNB, TXLNG, TXN, TXN2,
TXNDC11, TXNDC12, TXNDC15, TXNDC16, TXNDC17, TXNDC5, TXNDC8, TXNDC9, TXNIP, TXNL1, TXNL4A, TXNL4B, TXNRD1, TXNRD2, TXNRD3, TYK2, TYMP, TYMS, TYRO3, TYROBP, TYRP1, TYSND1, TYW1, TYW1B, TYW2,
TYW3, TYW5, TZMP1, U2AF1, U2AF1L4, U2AF2, U2SURP, UACA, UAP1, UAP1L1, UBA1, UBA2, UBA3, UBA5, UBA52, UBA6, UBA7, UBAC1, UBAC2, UBALD1, UBALD2, UBAP1, UBAP1L, UBAP2, UBAP2L,
UBASH3A, UBASH3B, UBB, UBC, UBE2A, UBE2B, UBE2C, UBE2D1, UBE2D2, UBE2D3, UBE2D4, UBE2E1, UBE2E2, UBE2E3, UBE2F, UBE2F-SCLY, UBE2G1, UBE2G2, UBE2H, UBE2I, UBE2J1, UBE2J2, UBE2K, UBE2L3, UBE2L5,
UBE2L6, UBE2M, UBE2N, UBE2O, UBE2Q1, UBE2Q2, UBE2QL1, UBE2R2, UBE2S, UBE2T, UBE2U, UBE2V1, UBE2V2, UBE2W, UBE2Z, UBE3A, UBE3B, UBE3C, UBE3D, UBE4A, UBE4B, UBFD1, UBIAD1, UBL3, UBL4A,
UBL5, UBL7, UBLCP1, UBN1, UBN2, UBOX5, UBP1, UBQLN1, UBQLN2, UBQLN4, UBR1, UBR2, UBR3, UBR4, UBR5, UBR7, UBTD1, UBTD2, UBTF, UBXN1, UBXN10, UBXN11, UBXN2A, UBXN2B, UBXN4,
UBXN6, UBXN7, UBXN8, UCHL1, UCHL3, UCHL5, UCK1, UCK2, UCKL1, UCN, UCN2, UCP1, UCP2, UCP3, UEVLD, UFC1, UFD1, UFL1, UFM1, UFSP1, UFSP2, UGCG, UGDH, UGGT1, UGGT2,
UGP2, UGT2A3, UGT2B7, UGT3A2, UGT8, UHMK1, UHRF1, UHRF2, UIMC1, ULBP1, ULBP2, ULBP3, ULK1, ULK2, ULK3, ULK4, UMAD1, UMOD, UMODL1, UMPS, UNC119, UNC119B, UNC13A, UNC13B, UNC13D,
UNC45A, UNC45B, UNC50, UNC5A, UNC5B, UNC5C, UNC5CL, UNC5D, UNC79, UNC80, UNC93A, UNC93B1, UNCX, UNG, UNK, UNKL, UPB1, UPF1, UPF2, UPF3A, UPF3B, UPK1A, UPK1B, UPK2, UPK3A,
UPK3B, UPK3BL1, UPP1, UPP2, UPRT, UQCC1, UQCC2, UQCC3, UQCC4, UQCC5, UQCC6, UQCR10, UQCR11, UQCRB, UQCRC1, UQCRC2, UQCRH, UQCRHL, UQCRQ, URB1, URB2, URGCP, URGCP-MRPS24, URI1, URM1,
UROC1, UROD, UROS, USB1, USE1, USF1, USF2, USF3, USH1C, USH1G, USHBP1, USO1, USP1, USP10, USP11, USP12, USP13, USP14, USP15, USP16, USP18, USP19, USP2, USP20, USP21,
USP22, USP24, USP25, USP27X, USP28, USP29, USP3, USP30, USP31, USP32, USP33, USP34, USP35, USP36, USP37, USP38, USP39, USP4, USP40, USP41P, USP42, USP43, USP44, USP45, USP46,
USP47, USP48, USP49, USP5, USP50, USP51, USP53, USP54, USP6, USP6NL, USP7, USP8, USP9X, USPL1, UST, UTF1, UTP11, UTP14A, UTP14C, UTP15, UTP18, UTP20, UTP23, UTP25, UTP3,
UTP4, UTP6, UTRN, UTS2, UTS2B, UTS2R, UVRAG, UVSSA, UXS1, UXT, VAC14, VAMP1, VAMP2, VAMP3, VAMP4, VAMP5, VAMP7, VAMP8, VANGL1, VANGL2, VAPA, VAPB, VARS1, VARS2, VASH1,
VASH2, VASN, VASP, VAT1, VAT1L, VAV1, VAV2, VAV3, VAX1, VAX2, VBP1, VCAM1, VCAN, VCF1, VCF2, VCL, VCP, VCPIP1, VCPKMT, VDAC1, VDAC2, VDAC3, VDR, VEGFA, VEGFB,
VEGFC, VENTX, VEPH1, VEZF1, VEZT, VGF, VGLL1, VGLL2, VGLL3, VGLL4, VHL, VHLL, VILL, VIM, VIP, VIPAS39, VIPR1, VIPR2, VIRMA, VIT, VKORC1, VKORC1L1, VLDLR, VMA12, VMA21,
VMA22, VMAC, VMO1, VMP1, VNN2, VNN3P, VOPP1, VPREB1, VPS11, VPS13A, VPS13B, VPS13C, VPS13D, VPS16, VPS18, VPS25, VPS26A, VPS26B, VPS26C, VPS28, VPS29, VPS33A, VPS33B, VPS35, VPS35L,
VPS36, VPS37A, VPS37B, VPS37C, VPS37D, VPS39, VPS41, VPS45, VPS4A, VPS4B, VPS50, VPS51, VPS52, VPS53, VPS54, VPS72, VPS8, VPS9D1, VRK1, VRK2, VRK3, VRTN, VSIG1, VSIG10, VSIG10L,
VSIG2, VSIG4, VSIG8, VSIR, VSNL1, VSTM1, VSTM2A, VSTM2L, VSTM4, VSTM5, VSX1, VTA1, VTI1A, VTI1B, VTN, VWA1, VWA2, VWA3A, VWA3B, VWA5A, VWA5B2, VWA7, VWA8, VWC2L, VWCE,
VWDE, VWF, VXN, WAC, WAPL, WARS1, WARS2, WAS, WASF1, WASF2, WASF3, WASHC2A, WASHC2C, WASHC3, WASHC4, WASHC5, WASL, WBP1, WBP11, WBP1L, WBP2, WBP4, WDCP, WDFY1, WDFY2,
WDFY3, WDFY4, WDHD1, WDPCP, WDR1, WDR11, WDR12, WDR13, WDR17, WDR18, WDR19, WDR20, WDR24, WDR25, WDR26, WDR27, WDR3, WDR31, WDR33, WDR35, WDR36, WDR37, WDR38, WDR4, WDR41,
WDR43, WDR44, WDR45, WDR45B, WDR46, WDR47, WDR48, WDR49, WDR5, WDR53, WDR54, WDR55, WDR59, WDR5B, WDR6, WDR62, WDR7, WDR70, WDR73, WDR74, WDR75, WDR76, WDR77, WDR81, WDR82,
WDR83, WDR83OS, WDR86, WDR87, WDR88, WDR89, WDR90, WDR91, WDR93, WDR97, WDSUB1, WDTC1, WEE1, WFDC1, WFDC10A, WFDC13, WFDC2, WFDC3, WFDC5, WFIKKN1, WFIKKN2, WFS1, WHAMM, WHR1, WHRN,
WIF1, WIPF1, WIPF2, WIPI1, WIPI2, WIZ, WLS, WNK1, WNK2, WNK3, WNK4, WNT1, WNT10A, WNT10B, WNT11, WNT2, WNT2B, WNT3, WNT3A, WNT4, WNT5A, WNT5B, WNT6, WNT7A, WNT7B,
WNT9A, WNT9B, WRAP53, WRAP73, WRN, WRNIP1, WSB1, WSB2, WSCD1, WSCD2, WT1, WTAP, WTIP, WWC1, WWC2, WWC3, WWOX, WWP1, WWP2, WWTR1, XAB2, XAF1, XBP1, XDH, XG,
XIAP, XIRP2, XK, XKR4, XKR5, XKR6, XKR7, XKR8, XKR9, XKRX, XPA, XPC, XPNPEP1, XPNPEP2, XPNPEP3, XPO1, XPO4, XPO5, XPO6, XPO7, XPOT, XPR1, XRCC1, XRCC2, XRCC3,
XRCC4, XRCC5, XRCC6, XRN1, XRN2, XRRA1, XTBD1, XXYLT1, XYLB, XYLT1, XYLT2, YAE1, YAF2, YAP1, YARS1, YARS2, YBEY, YBX1, YBX2, YBX3, YDJC, YEATS2, YEATS4, YES1, YIF1A,
YIF1B, YIPF1, YIPF2, YIPF3, YIPF4, YIPF5, YIPF6, YIPF7, YJEFN3, YJU2, YJU2B, YKT6, YLPM1, YME1L1, YOD1, YPEL1, YPEL2, YPEL3, YPEL4, YPEL5, YRDC, YTHDC1, YTHDC2, YTHDF1, YTHDF2,
YTHDF3, YWHAB, YWHAE, YWHAG, YWHAH, YWHAQ, YWHAZ, YY1, YY1AP1, ZACN, ZAP70, ZAR1, ZAR1L, ZBBX, ZBED1, ZBED10P, ZBED11, ZBED3, ZBED4, ZBED5, ZBED6, ZBED8, ZBED8L, ZBP1, ZBTB1,
ZBTB10, ZBTB11, ZBTB12, ZBTB14, ZBTB16, ZBTB17, ZBTB18, ZBTB2, ZBTB20, ZBTB21, ZBTB22, ZBTB24, ZBTB25, ZBTB26, ZBTB3, ZBTB32, ZBTB33, ZBTB34, ZBTB35, ZBTB37, ZBTB38, ZBTB39, ZBTB4, ZBTB40, ZBTB41,
ZBTB42, ZBTB43, ZBTB44, ZBTB45, ZBTB46, ZBTB47, ZBTB48, ZBTB49, ZBTB5, ZBTB6, ZBTB7A, ZBTB7B, ZBTB7C, ZBTB8A, ZBTB8B, ZBTB9, ZC2HC1A, ZC2HC1C, ZC3H10, ZC3H11A, ZC3H11D, ZC3H12A, ZC3H12C, ZC3H12D, ZC3H13,
ZC3H14, ZC3H15, ZC3H18, ZC3H3, ZC3H4, ZC3H6, ZC3H7A, ZC3H7B, ZC3H8, ZC3HAV1, ZC3HAV1L, ZC3HC1, ZC4H2, ZCCHC10, ZCCHC12, ZCCHC14, ZCCHC17, ZCCHC18, ZCCHC2, ZCCHC24, ZCCHC4, ZCCHC7, ZCCHC8, ZCCHC9, ZCRB1,
ZCWPW1, ZCWPW2, ZDBF2, ZDHHC1, ZDHHC11, ZDHHC11B, ZDHHC12, ZDHHC13, ZDHHC14, ZDHHC15, ZDHHC16, ZDHHC17, ZDHHC18, ZDHHC19, ZDHHC2, ZDHHC20, ZDHHC21, ZDHHC22, ZDHHC23, ZDHHC24, ZDHHC3, ZDHHC4, ZDHHC5, ZDHHC6, ZDHHC7,
ZDHHC8, ZDHHC9, ZEB1, ZEB2, ZER1, ZFAND1, ZFAND2A, ZFAND2B, ZFAND3, ZFAND4, ZFAND5, ZFAND6, ZFAT, ZFC3H1, ZFHX2, ZFHX3, ZFHX4, ZFP1, ZFP14, ZFP2, ZFP28, ZFP3, ZFP30, ZFP36, ZFP36L1,
ZFP36L2, ZFP37, ZFP41, ZFP42, ZFP57, ZFP62, ZFP64, ZFP69, ZFP69B, ZFP82, ZFP90, ZFP91, ZFP91-CNTF, ZFPL1, ZFPM1, ZFPM2, ZFR, ZFR2, ZFTA, ZFTRAF1, ZFX, ZFY, ZFYVE1, ZFYVE16, ZFYVE19,
ZFYVE21, ZFYVE26, ZFYVE27, ZFYVE28, ZFYVE9, ZG16B, ZGLP1, ZGPAT, ZGRF1, ZHX1, ZHX1-C8orf76, ZHX2, ZHX3, ZIC1, ZIC2, ZIC3, ZIC4, ZIC5, ZIK1, ZKSCAN1, ZKSCAN2, ZKSCAN3, ZKSCAN4, ZKSCAN5, ZKSCAN7,
ZKSCAN8, ZMAT1, ZMAT2, ZMAT3, ZMAT4, ZMAT5, ZMIZ1, ZMIZ2, ZMPSTE24, ZMYM1, ZMYM2, ZMYM3, ZMYM4, ZMYM5, ZMYM6, ZMYND10, ZMYND11, ZMYND12, ZMYND15, ZMYND19, ZMYND8, ZNF10, ZNF100, ZNF101, ZNF106,
ZNF107, ZNF112, ZNF114, ZNF117, ZNF12, ZNF121, ZNF124, ZNF132, ZNF133, ZNF134, ZNF135, ZNF136, ZNF138, ZNF14, ZNF140, ZNF141, ZNF142, ZNF143, ZNF146, ZNF148, ZNF155, ZNF157, ZNF16, ZNF160, ZNF165,
ZNF169, ZNF17, ZNF174, ZNF175, ZNF177, ZNF18, ZNF180, ZNF181, ZNF182, ZNF184, ZNF185, ZNF189, ZNF19, ZNF195, ZNF197, ZNF2, ZNF20, ZNF200, ZNF202, ZNF205, ZNF207, ZNF211, ZNF212, ZNF213, ZNF214,
ZNF215, ZNF217, ZNF219, ZNF22, ZNF221, ZNF222, ZNF223, ZNF224, ZNF225, ZNF226, ZNF227, ZNF229, ZNF23, ZNF230, ZNF232, ZNF233, ZNF234, ZNF235, ZNF236, ZNF239, ZNF24, ZNF248, ZNF25, ZNF250, ZNF251,
ZNF253, ZNF254, ZNF256, ZNF257, ZNF26, ZNF260, ZNF263, ZNF264, ZNF266, ZNF267, ZNF268, ZNF273, ZNF274, ZNF275, ZNF276, ZNF277, ZNF28, ZNF280A, ZNF280B, ZNF280C, ZNF280D, ZNF281, ZNF282, ZNF283, ZNF284,
ZNF285, ZNF286A, ZNF286B, ZNF287, ZNF292, ZNF296, ZNF3, ZNF30, ZNF300, ZNF302, ZNF304, ZNF311, ZNF316, ZNF317, ZNF318, ZNF319, ZNF32, ZNF320, ZNF321P, ZNF322, ZNF324, ZNF324B, ZNF326, ZNF329, ZNF331,
ZNF333, ZNF334, ZNF335, ZNF337, ZNF33A, ZNF33B, ZNF34, ZNF341, ZNF343, ZNF345, ZNF346, ZNF347, ZNF35, ZNF350, ZNF354A, ZNF354B, ZNF354C, ZNF358, ZNF362, ZNF365, ZNF366, ZNF367, ZNF37A, ZNF382, ZNF383,
ZNF384, ZNF385A, ZNF385B, ZNF385C, ZNF385D, ZNF391, ZNF394, ZNF395, ZNF396, ZNF397, ZNF398, ZNF404, ZNF407, ZNF408, ZNF41, ZNF410, ZNF414, ZNF415, ZNF416, ZNF417, ZNF418, ZNF419, ZNF420, ZNF423, ZNF425,
ZNF426, ZNF428, ZNF429, ZNF43, ZNF430, ZNF431, ZNF432, ZNF433, ZNF436, ZNF438, ZNF439, ZNF44, ZNF440, ZNF441, ZNF442, ZNF443, ZNF444, ZNF445, ZNF446, ZNF449, ZNF45, ZNF451, ZNF454, ZNF460, ZNF461,
ZNF462, ZNF467, ZNF468, ZNF470, ZNF471, ZNF473, ZNF474, ZNF48, ZNF480, ZNF483, ZNF484, ZNF485, ZNF487, ZNF488, ZNF490, ZNF491, ZNF493, ZNF496, ZNF497, ZNF500, ZNF501, ZNF502, ZNF503, ZNF506, ZNF507,
ZNF510, ZNF511, ZNF511-PRAP1, ZNF512, ZNF512B, ZNF513, ZNF514, ZNF516, ZNF517, ZNF518A, ZNF518B, ZNF519, ZNF521, ZNF524, ZNF525, ZNF526, ZNF527, ZNF528, ZNF529, ZNF530, ZNF532, ZNF534, ZNF536, ZNF540, ZNF541,
ZNF543, ZNF544, ZNF546, ZNF547, ZNF548, ZNF549, ZNF550, ZNF551, ZNF552, ZNF554, ZNF555, ZNF557, ZNF558, ZNF559, ZNF560, ZNF561, ZNF562, ZNF563, ZNF564, ZNF565, ZNF566, ZNF567, ZNF568, ZNF569, ZNF57,
ZNF570, ZNF571, ZNF572, ZNF573, ZNF574, ZNF575, ZNF576, ZNF577, ZNF578, ZNF579, ZNF580, ZNF581, ZNF582, ZNF583, ZNF584, ZNF585A, ZNF585B, ZNF586, ZNF587, ZNF587B, ZNF589, ZNF592, ZNF593, ZNF594, ZNF596,
ZNF597, ZNF598, ZNF599, ZNF600, ZNF605, ZNF606, ZNF607, ZNF608, ZNF609, ZNF610, ZNF611, ZNF613, ZNF614, ZNF615, ZNF616, ZNF618, ZNF619, ZNF620, ZNF621, ZNF622, ZNF623, ZNF624, ZNF625, ZNF625-ZNF20, ZNF626,
ZNF627, ZNF628, ZNF629, ZNF630, ZNF638, ZNF639, ZNF641, ZNF644, ZNF646, ZNF649, ZNF652, ZNF653, ZNF654, ZNF655, ZNF658, ZNF66, ZNF660, ZNF662, ZNF664, ZNF665, ZNF667, ZNF668, ZNF669, ZNF670, ZNF670-ZNF695,
ZNF671, ZNF672, ZNF674, ZNF675, ZNF677, ZNF678, ZNF680, ZNF681, ZNF682, ZNF683, ZNF684, ZNF687, ZNF688, ZNF689, ZNF69, ZNF691, ZNF692, ZNF695, ZNF696, ZNF697, ZNF699, ZNF7, ZNF70, ZNF700, ZNF701,
ZNF703, ZNF704, ZNF705A, ZNF706, ZNF707, ZNF708, ZNF709, ZNF71, ZNF710, ZNF711, ZNF713, ZNF714, ZNF717, ZNF718, ZNF721, ZNF724, ZNF726, ZNF730, ZNF732, ZNF736, ZNF737, ZNF738, ZNF74, ZNF740, ZNF746,
ZNF747, ZNF749, ZNF750, ZNF75A, ZNF75D, ZNF76, ZNF761, ZNF763, ZNF764, ZNF765, ZNF766, ZNF768, ZNF77, ZNF770, ZNF771, ZNF772, ZNF773, ZNF774, ZNF775, ZNF776, ZNF777, ZNF778, ZNF780A, ZNF780B, ZNF781,
ZNF782, ZNF783, ZNF784, ZNF785, ZNF786, ZNF787, ZNF788P, ZNF789, ZNF79, ZNF790, ZNF791, ZNF792, ZNF793, ZNF799, ZNF8, ZNF800, ZNF804A, ZNF804B, ZNF805, ZNF808, ZNF81, ZNF813, ZNF814, ZNF816, ZNF821,
ZNF823, ZNF827, ZNF829, ZNF83, ZNF830, ZNF831, ZNF835, ZNF836, ZNF837, ZNF839, ZNF84, ZNF841, ZNF843, ZNF844, ZNF845, ZNF846, ZNF85, ZNF850, ZNF852, ZNF853, ZNF860, ZNF862, ZNF865, ZNF875, ZNF878,
ZNF879, ZNF880, ZNF888, ZNF891, ZNF90, ZNF91, ZNF92, ZNF93, ZNFX1, ZNG1C, ZNG1E, ZNHIT1, ZNHIT2, ZNHIT3, ZNHIT6, ZNRD2, ZNRF1, ZNRF2, ZNRF3, ZP1, ZP2, ZP3, ZPBP, ZPBP2, ZPLD1,
ZPR1, ZRANB2, ZRANB3, ZRSR2, ZSCAN1, ZSCAN12, ZSCAN16, ZSCAN18, ZSCAN2, ZSCAN20, ZSCAN21, ZSCAN22, ZSCAN23, ZSCAN25, ZSCAN26, ZSCAN29, ZSCAN30, ZSCAN31, ZSCAN32, ZSCAN5A, ZSCAN9, ZSWIM1, ZSWIM2, ZSWIM3, ZSWIM4,
ZSWIM5, ZSWIM6, ZSWIM7, ZSWIM8, ZSWIM9, ZUP1, ZW10, ZWILCH, ZWINT, ZXDB, ZXDC, ZYG11A, ZYG11B, ZYX, ZZEF1, ZZZ3
